# Anterior pituitary insufficiency familial

Organism: Homo sapiens
Source: Enrichr library Rare Diseases AutoRIF Gene Lists
Set type: genes associated with a disease
Resource: https://amp.pharm.mssm.edu/geneshot/

Genes (73):
- AAAS (aladin WD repeat nucleoporin)
- ABCG5 (ATP binding cassette subfamily G member 5)
- ABCG8 (ATP binding cassette subfamily G member 8)
- ABO (ABO, alpha 1-3-N-acetylgalactosaminyltransferase and alpha 1-3-galactosyltransferase)
- ACD (ACD shelterin complex subunit and telomerase recruitment factor)
- AFF2 (ALF transcription elongation factor 2)
- AKT1 (AKT serine/threonine kinase 1)
- AMH (anti-Mullerian hormone)
- AMN (amnion associated transmembrane protein)
- BAD (BCL2 associated agonist of cell death)
- BBC3 (BCL2 binding component 3)
- BMP15 (bone morphogenetic protein 15)
- BOLL (boule RNA binding protein)
- BTK (Bruton tyrosine kinase)
- CD46 (CD46 molecule)
- CD55 (CD55 molecule (Cromer blood group))
- CD59 (CD59 molecule (CD59 blood group))
- CDKN1C (cyclin dependent kinase inhibitor 1C)
- CXCL10 (C-X-C motif chemokine ligand 10)
- CYP21A2 (cytochrome P450 family 21 subfamily A member 2)
- EGFR (epidermal growth factor receptor)
- EXT1 (exostosin glycosyltransferase 1)
- FGD1 (FYVE, RhoGEF and PH domain containing 1)
- FMR1 (fragile X messenger ribonucleoprotein 1)
- FOXL2 (forkhead box L2)
- GALR1 (galanin receptor 1)
- GAN (gigaxonin)
- GDF9 (growth differentiation factor 9)
- GH1 (growth hormone 1)
- GHRH (growth hormone releasing hormone)
- GK (glycerol kinase)
- GLI2 (GLI family zinc finger 2)
- GNAS (GNAS complex locus)
- GPR161 (G protein-coupled receptor 161)
- HESX1 (HESX homeobox 1)
- HP (haptoglobin)
- IGF1 (insulin like growth factor 1)
- IGHD (immunoglobulin heavy constant delta)
- INHBB (inhibin subunit beta B)
- LAT (linker for activation of T cells)
- LHX4 (LIM homeobox 4)
- MAK (male germ cell associated kinase)
- MARCO (macrophage receptor with collagenous structure)
- MBP (myelin basic protein)
- MC2R (melanocortin 2 receptor)
- MEN1 (menin 1)
- MRAP (melanocortin 2 receptor accessory protein)
- NKX2-1 (NK2 homeobox 1)
- NOBOX (NOBOX oogenesis homeobox)
- NR0B1 (nuclear receptor subfamily 0 group B member 1)
- NR5A1 (nuclear receptor subfamily 5 group A member 1)
- OTX2 (orthodenticle homeobox 2)
- PCNA (proliferating cell nuclear antigen)
- PIP (prolactin induced protein)
- POMC (proopiomelanocortin)
- POU1F1 (POU class 1 homeobox 1)
- PRL (prolactin)
- PROKR2 (prokineticin receptor 2)
- PROP1 (PROP paired-like homeobox 1)
- PTH (parathyroid hormone)
- SF1 (splicing factor 1)
- SHBG (sex hormone binding globulin)
- SHOX (SHOX homeobox)
- SOX3 (SRY-box transcription factor 3)
- STAT1 (signal transducer and activator of transcription 1)
- STX16 (syntaxin 16)
- TBX19 (T-box transcription factor 19)
- TF (transferrin)
- TNF (tumor necrosis factor)
- TRH (thyrotropin releasing hormone)
- TWIST1 (twist family bHLH transcription factor 1)
- UBC (ubiquitin C)
- ZIC2 (Zic family zinc finger 2)
